L-tryptophan:2-oxoglutarate transaminase activity
Saccharomyces cerevisiae S288C, Gene Ontology annotations

Catalysis of the reaction: L-tryptophan + 2-oxoglutarate = indole-3-pyruvate + L-glutamate.

Identifier: GO:0050362
Synonyms: L-tryptophan:2-oxoglutarate aminotransferase activity; tryptophan aminotransferase activity
Parent terms: is a aromatic-amino-acid:2-oxoglutarate transaminase activity
Aspect: molecular function
Evidence codes: RCA reviewed computational analysis

Genes annotated directly (1):
- ARO8 (bifunctional 2-aminoadipate transaminase/aromatic-amino-acid:2-oxoglutarate transaminase): enables, RCA (part of L-tryptophan catabolic process; occurs in cytosol; has input L-glutamate(1-); has input L-tryptophan zwitterion; has output 2-oxoglutarate(2-))
